Organism: Mus musculus
Source: Gene Ontology annotations
Aspect: biological process
Evidence codes: IDA direct assay; IMP mutant phenotype

Genes annotated directly (6):
- Csf1 (colony stimulating factor 1 (macrophage)): acts upstream of or within, IDA PMID:22451653
- Mir25 (microRNA 25): acts upstream of or within, IDA PMID:31740002
- Nfix (nuclear factor I/X): acts upstream of or within, IDA PMID:31740002
- Npr3 (natriuretic peptide receptor 3): involved in, IMP PMID:10377427
- Tcirg1 (T cell, immune regulator 1, ATPase, H+ transporting, lysosomal V0 protein A3): acts upstream of or within, IMP PMID:22087326
- Tnfsf11 (tumor necrosis factor (ligand) superfamily, member 11): acts upstream of or within, IDA PMID:22451653

GO term: osteoclast proliferation
The multiplication or reproduction of osteoclasts, resulting in the expansion of an osteoclast cell population. An osteoclast is a specialized phagocytic cell associated with the absorption and removal of the mineralized matrix of bone tissue, which typically differentiates from monocytes.
Identifier: GO:0002158
Parent terms: is a leukocyte proliferation
